# ZNF10

Organism: Homo sapiens
Source: Harmonizome dataset Pathway Commons Protein-Protein Interactions
Set type: interacting protein
Association: protein-protein associations from low-throughput or high-throughput protein-protein interaction data
Measurement: association by data aggregation

zinc finger protein 10. The protein encoded by this gene contains a C2H2 zinc finger, and has been shown to function as a transcriptional repressor. The Kruppel-associated box (KRAB) domain of this protein is found to be responsible for its transcriptional repression activity. RING finger containing protein TIF1 was reported to interact with the KRAB domain, and may serve as a mediator for the repression activity of this protein. [provided by RefSeq, Jul 2008] (NCBI Entrez Gene Database, 7556)

Genes (6):
CBX3, NDEL1, TRIM28, TRIM24, NRF1, ZNF274

Link: http://www.ncbi.nlm.nih.gov/gene/7556
